Organism: Aspergillus nidulans FGSC A4
Source: Gene Ontology annotations
Aspect: molecular function
Evidence codes: IBA biological aspect of ancestor

Genes annotated directly (1):
- ANIA_10700: enables, IBA

GO term: oxaloacetate decarboxylase activity
Catalysis of the reaction: H+ + oxaloacetate = CO2 + pyruvate.
Identifier: GO:0008948
Synonyms: oxalacetic acid decarboxylase activity; oxaloacetate carboxy-lyase (pyruvate-forming)
Parent terms: is a carboxy-lyase activity
